Organism: Homo sapiens
Source: Probes & Drugs

Targets (8):
- CNR2 (cannabinoid receptor 2): cellular pActivity 7.35
- CNR1 (cannabinoid receptor 1): cellular pActivity 5.23
- KMT2A (lysine methyltransferase 2A): biochemical pActivity 4.55
- MEN1 (menin 1): biochemical pActivity 4.55
- KDM4E (lysine demethylase 4E): biochemical pActivity 4.55
- ALDH1A1 (aldehyde dehydrogenase 1 family member A1): biochemical pActivity 4.65
- POLB (DNA polymerase beta): biochemical pActivity 5.0
- FFP: biochemical pActivity 4.25

Compound: WAY-348810
